# mitochondrial electron transport, NADH to ubiquinone (GO:0006120)

Organism: Homo sapiens
Source: miEAA, GO Annotations indirect mature

microRNAs (407):
hsa-let-7a-2-3p, hsa-let-7a-5p, hsa-let-7b-5p, hsa-let-7c-3p, hsa-let-7c-5p, hsa-let-7e-5p, hsa-let-7f-5p, hsa-let-7g-3p, hsa-miR-1-3p, hsa-miR-100-5p, hsa-miR-10a-5p, hsa-miR-10b-5p, hsa-miR-1180-3p, hsa-miR-1224-3p, hsa-miR-1224-5p, hsa-miR-1225-3p, hsa-miR-1226-3p, hsa-miR-1233-3p, hsa-miR-1247-3p, hsa-miR-1252-3p, hsa-miR-1255b-2-3p, hsa-miR-125a-5p, hsa-miR-125b-2-3p, hsa-miR-125b-5p, hsa-miR-1262,
hsa-miR-1264, hsa-miR-1273h-5p, hsa-miR-1277-5p, hsa-miR-128-3p, hsa-miR-129-5p, hsa-miR-1291, hsa-miR-1295a, hsa-miR-1296-5p, hsa-miR-1301-5p, hsa-miR-1303, hsa-miR-130a-5p, hsa-miR-130b-5p, hsa-miR-132-3p, hsa-miR-140-5p, hsa-miR-145-5p, hsa-miR-146b-3p, hsa-miR-147a, hsa-miR-147b-3p, hsa-miR-148b-3p, hsa-miR-149-3p, hsa-miR-149-5p, hsa-miR-150-5p, hsa-miR-15a-3p, hsa-miR-16-5p, hsa-miR-17-3p,
hsa-miR-17-5p, hsa-miR-181a-5p, hsa-miR-1825, hsa-miR-1827, hsa-miR-186-5p, hsa-miR-187-3p, hsa-miR-188-3p, hsa-miR-18a-3p, hsa-miR-1910-3p, hsa-miR-1913, hsa-miR-193b-3p, hsa-miR-193b-5p, hsa-miR-194-3p, hsa-miR-196a-5p, hsa-miR-196b-5p, hsa-miR-197-3p, hsa-miR-197-5p, hsa-miR-1976, hsa-miR-199a-5p, hsa-miR-199b-5p, hsa-miR-19b-3p, hsa-miR-205-5p, hsa-miR-206, hsa-miR-210-3p, hsa-miR-2113,
hsa-miR-2114-5p, hsa-miR-214-5p, hsa-miR-218-1-3p, hsa-miR-218-5p, hsa-miR-219b-3p, hsa-miR-221-3p, hsa-miR-222-5p, hsa-miR-23a-3p, hsa-miR-23b-3p, hsa-miR-23c, hsa-miR-24-3p, hsa-miR-2467-3p, hsa-miR-26b-5p, hsa-miR-27b-3p, hsa-miR-296-3p, hsa-miR-29a-5p, hsa-miR-302c-5p, hsa-miR-302f, hsa-miR-3064-5p, hsa-miR-30a-5p, hsa-miR-30b-3p, hsa-miR-30c-1-3p, hsa-miR-30c-2-3p, hsa-miR-30c-5p, hsa-miR-3116,
hsa-miR-3120-3p, hsa-miR-3122, hsa-miR-3126-5p, hsa-miR-3130-3p, hsa-miR-3132, hsa-miR-3143, hsa-miR-3149, hsa-miR-3152-5p, hsa-miR-3155a, hsa-miR-3155b, hsa-miR-3168, hsa-miR-3170, hsa-miR-3173-3p, hsa-miR-3173-5p, hsa-miR-3174, hsa-miR-3175, hsa-miR-3177-5p, hsa-miR-3180-5p, hsa-miR-3183, hsa-miR-3184-3p, hsa-miR-3194-3p, hsa-miR-320a-3p, hsa-miR-320b, hsa-miR-320c, hsa-miR-324-3p,
hsa-miR-324-5p, hsa-miR-328-3p, hsa-miR-329-3p, hsa-miR-342-5p, hsa-miR-3606-3p, hsa-miR-3612, hsa-miR-362-3p, hsa-miR-3652, hsa-miR-3663-5p, hsa-miR-3671, hsa-miR-3682-5p, hsa-miR-3688-3p, hsa-miR-3688-5p, hsa-miR-3689a-3p, hsa-miR-3689b-3p, hsa-miR-3689c, hsa-miR-3714, hsa-miR-371a-5p, hsa-miR-371b-5p, hsa-miR-372-5p, hsa-miR-373-5p, hsa-miR-376a-3p, hsa-miR-376b-3p, hsa-miR-378a-5p, hsa-miR-382-3p,
hsa-miR-383-3p, hsa-miR-3909, hsa-miR-3913-5p, hsa-miR-3914, hsa-miR-3915, hsa-miR-3922-5p, hsa-miR-3928-3p, hsa-miR-3929, hsa-miR-3936, hsa-miR-3937, hsa-miR-3941, hsa-miR-3974, hsa-miR-3976, hsa-miR-411-5p, hsa-miR-423-5p, hsa-miR-425-3p, hsa-miR-4251, hsa-miR-4252, hsa-miR-4272, hsa-miR-4279, hsa-miR-4284, hsa-miR-4293, hsa-miR-4303, hsa-miR-4323, hsa-miR-4329,
hsa-miR-4330, hsa-miR-4428, hsa-miR-4430, hsa-miR-4432, hsa-miR-4433a-3p, hsa-miR-4433a-5p, hsa-miR-4451, hsa-miR-4468, hsa-miR-4478, hsa-miR-4484, hsa-miR-4502, hsa-miR-450a-1-3p, hsa-miR-4510, hsa-miR-451b, hsa-miR-4524a-3p, hsa-miR-4524b-3p, hsa-miR-4528, hsa-miR-455-3p, hsa-miR-4642, hsa-miR-4649-3p, hsa-miR-4659a-5p, hsa-miR-4659b-5p, hsa-miR-4670-3p, hsa-miR-4691-5p, hsa-miR-4695-5p,
hsa-miR-4696, hsa-miR-4699-3p, hsa-miR-4701-3p, hsa-miR-4705, hsa-miR-4716-3p, hsa-miR-4717-5p, hsa-miR-4722-5p, hsa-miR-4723-3p, hsa-miR-4723-5p, hsa-miR-4727-5p, hsa-miR-4728-5p, hsa-miR-4731-3p, hsa-miR-4733-3p, hsa-miR-4735-5p, hsa-miR-4751, hsa-miR-4753-5p, hsa-miR-4755-3p, hsa-miR-4762-3p, hsa-miR-4768-3p, hsa-miR-4775, hsa-miR-4776-3p, hsa-miR-4777-5p, hsa-miR-4779, hsa-miR-4789-5p, hsa-miR-4793-3p,
hsa-miR-4799-5p, hsa-miR-4801, hsa-miR-483-5p, hsa-miR-484, hsa-miR-485-5p, hsa-miR-488-5p, hsa-miR-493-5p, hsa-miR-495-3p, hsa-miR-5001-3p, hsa-miR-5004-5p, hsa-miR-5011-5p, hsa-miR-504-5p, hsa-miR-505-5p, hsa-miR-508-5p, hsa-miR-5093, hsa-miR-513a-3p, hsa-miR-513c-3p, hsa-miR-518d-5p, hsa-miR-518e-5p, hsa-miR-518f-5p, hsa-miR-5195-3p, hsa-miR-519a-5p, hsa-miR-519b-5p, hsa-miR-519c-5p, hsa-miR-520c-5p,
hsa-miR-520f-5p, hsa-miR-522-5p, hsa-miR-523-5p, hsa-miR-526a-5p, hsa-miR-543, hsa-miR-545-5p, hsa-miR-548an, hsa-miR-548ao-5p, hsa-miR-548as-3p, hsa-miR-548ax, hsa-miR-552-5p, hsa-miR-5579-5p, hsa-miR-5580-3p, hsa-miR-5583-3p, hsa-miR-5588-3p, hsa-miR-5590-5p, hsa-miR-562, hsa-miR-568, hsa-miR-5688, hsa-miR-5690, hsa-miR-5691, hsa-miR-5693, hsa-miR-5698, hsa-miR-5701, hsa-miR-5704,
hsa-miR-571, hsa-miR-574-5p, hsa-miR-577, hsa-miR-589-5p, hsa-miR-590-3p, hsa-miR-591, hsa-miR-602, hsa-miR-603, hsa-miR-607, hsa-miR-6074, hsa-miR-6089, hsa-miR-6127, hsa-miR-6128, hsa-miR-6129, hsa-miR-613, hsa-miR-6130, hsa-miR-6131, hsa-miR-6133, hsa-miR-615-3p, hsa-miR-616-5p, hsa-miR-633, hsa-miR-634, hsa-miR-642a-3p, hsa-miR-642b-3p, hsa-miR-650,
hsa-miR-6501-3p, hsa-miR-6502-5p, hsa-miR-6504-5p, hsa-miR-6508-5p, hsa-miR-6511a-5p, hsa-miR-6512-3p, hsa-miR-6512-5p, hsa-miR-6513-5p, hsa-miR-6514-3p, hsa-miR-652-3p, hsa-miR-656-5p, hsa-miR-659-3p, hsa-miR-661, hsa-miR-662, hsa-miR-665, hsa-miR-671-5p, hsa-miR-6720-5p, hsa-miR-6722-5p, hsa-miR-6729-3p, hsa-miR-6734-5p, hsa-miR-6736-5p, hsa-miR-6738-3p, hsa-miR-6742-3p, hsa-miR-6746-5p, hsa-miR-6755-5p,
hsa-miR-6760-5p, hsa-miR-6761-5p, hsa-miR-6768-3p, hsa-miR-6769b-3p, hsa-miR-6771-5p, hsa-miR-6775-3p, hsa-miR-6776-5p, hsa-miR-6778-3p, hsa-miR-6779-5p, hsa-miR-6780a-3p, hsa-miR-6780a-5p, hsa-miR-6785-5p, hsa-miR-6788-5p, hsa-miR-6790-3p, hsa-miR-6791-3p, hsa-miR-6792-3p, hsa-miR-6794-5p, hsa-miR-6799-3p, hsa-miR-6799-5p, hsa-miR-6800-3p, hsa-miR-6805-3p, hsa-miR-6807-5p, hsa-miR-6808-5p, hsa-miR-6811-3p, hsa-miR-6817-3p,
hsa-miR-6821-3p, hsa-miR-6825-5p, hsa-miR-6829-3p, hsa-miR-6832-5p, hsa-miR-6834-5p, hsa-miR-6836-3p, hsa-miR-6840-3p, hsa-miR-6843-3p, hsa-miR-6847-3p, hsa-miR-6848-3p, hsa-miR-6849-3p, hsa-miR-6851-3p, hsa-miR-6852-3p, hsa-miR-6855-5p, hsa-miR-6867-5p, hsa-miR-6870-3p, hsa-miR-6870-5p, hsa-miR-6872-3p, hsa-miR-6873-3p, hsa-miR-6873-5p, hsa-miR-6875-5p, hsa-miR-6878-5p, hsa-miR-6883-5p, hsa-miR-6884-5p, hsa-miR-6890-5p,
hsa-miR-6891-5p, hsa-miR-6893-5p, hsa-miR-7-5p, hsa-miR-7106-5p, hsa-miR-7110-3p, hsa-miR-7111-5p, hsa-miR-7151-3p, hsa-miR-7153-3p, hsa-miR-7160-5p, hsa-miR-744-5p, hsa-miR-760, hsa-miR-766-3p, hsa-miR-767-5p, hsa-miR-769-3p, hsa-miR-7703, hsa-miR-7976, hsa-miR-7977, hsa-miR-8064, hsa-miR-8065, hsa-miR-8067, hsa-miR-8485, hsa-miR-874-3p, hsa-miR-877-3p, hsa-miR-877-5p, hsa-miR-887-5p,
hsa-miR-890, hsa-miR-891a-3p, hsa-miR-921, hsa-miR-92a-3p, hsa-miR-940, hsa-miR-99a-5p, hsa-miR-99b-5p
